Ischemic stroke
Homo sapiens, Enrichr library DisGeNET

Set type: genes associated with a disease
Resource: https://www.disgenet.org

Genes (393):
A2M, ABCA1, ABCB1, ABCC8, ABCG2, ABO, ACD, ACE, ACE2, ACKR3, ACOT4, ACTA2, ACVRL1, ADAM11, ADAMTS13, ADD1, ADIPOQ, ADM, ADRA1A, ADRA2B, ADRB2, AGER, AGT, AGTR1, AGXT2,
AHSG, ALDH1L1, ALOX12, ALOX5, ALOX5AP, ANGPT1, ANGPT2, ANGPTL3, APLNR, APOA1, APOA5, APOB, APOE, APOH, APOL1, AQP4, AR, ARL6IP6, ASIC5, ATM, AVP, BARD1, BCL2A1, BDNF, BHMT,
BIRC5, BRCA2, BRS3, BTF3P11, C20orf181, CAD, CAMKK2, CAPN10, CARD8, CARTPT, CCL11, CCL22, CD40, CD40LG, CDK5, CDKN2A, CDKN2B, CDKN2B-AS1, CDKN3, CEACAM1, CELSR1, CETP, CFH, CHDH, CHI3L1,
CHIT1, CIITA, CILP2, CIRBP, COL4A1, COL4A2, COMT, COX8A, CPB2, CRP, CRTC1, CRYZ, CSF3, CXCL8, CXCR6, CYBA, CYP11B2, CYP2B6, CYP2B7P, CYP2C19, CYP2C8, CYP2C9, CYP2J2, CYP4A11, CYP4F2,
DEFB1, DEFB104A, DEFB104B, DEFB4A, DEFB4B, DHX40, DUOX1, DUOX2, DVL1, EDIL3, EDNRA, EDNRB, EEF1A2, EGR1, ENG, EPHB2, EPHX2, EPO, ESR1, ESR2, EZH2, F11, F12, F13A1, F2,
F2R, F3, F5, F7, F8, FABP4, FADS1, FBN1, FGA, FGB, FGF13, FGF2, FGG, FLAD1, FLG, FOLH1, G6PD, GALNT2, GAMT, GCH1, GDF15, GJA4, GLA, GNB3, GNLY,
GP6, GPR42, GPX3, GRIA2, GRIK2, GRIN1, GRM2, HABP2, HDAC9, HFE, HMGB1, HMOX1, HOMER1, HOMER2, HSPA12B, HSPA1A, HSPA1B, HSPA4, ICAM1, IFNB1, IGF1, IGF1R, IL10, IL16, IL17A,
IL17B, IL18, IL18RAP, IL1A, IL1B, IL1RN, IL20, IL21, IL38, IL4, IL5, IL5RA, IL6, IL9, IMPA2, IRF4, IRF9, IRX4, ITGA2, ITGA2B, ITGB3, KALRN, KCNA3, KCNJ13, KCNK17,
KCNQ1, KDM2B, KDR, KLF2, LDLR, LGALS2, LIF, LLGL2, LOC107984148, LPA, LPAR2, LPL, LRP1, LRP6, LTA, LTA4H, LTC4S, MADD, MAPK1, MASP2, MEPE, METTL18, MIAT, MIP, MIR107,
MIR132, MIR143, MIR146A, MIR21, MIR223, MIR29B1, MIR29B2, MIR424, MIR497, MIR499A, MLXIPL, MMD, MMP1, MMP10, MMP12, MMP2, MMP3, MMP7, MMP9, MMRN1, MMUT, MOK, MPO, MSC, MT-CO2,
MTHFR, MTR, MTRR, MUSK, NAMPT, NDUFC2, NEIL1, NINJ2, NOS3, NOTCH1, NOTCH3, NPAS4, NPPA, NPPB, NPR3, NPY, NQO1, NR3C2, NR4A3, NRG1, NTF3, OGG1, OLR1, ORAI1, P2RX7,
P2RY1, P2RY12, PADI4, PC, PCSK9, PDE11A, PDE4D, PDE4DIP, PDGFA, PECAM1, PGR-AS1, PIN1, PINK1, PITX2, PLA2G1B, PLA2G2A, PLA2G6, PLA2G7, PLAT, PLAU, PLG, PLIN1, PLK2, PON1, PON2,
PPARA, PPARG, PPIG, PRH1, PRH2, PRKCH, PRNP, PROCR, PSMA6, PTCSC3, PTGER2, PTGES, PTGIS, PTGS1, PTGS2, PTPRG, RAPSN, RASIP1, RCOR1, REM1, REN, REST, RNF146, RNLS, ROPN1,
RUVBL2, SAA1, SAA@, SELE, SELENOS, SELP, SELPLG, SEMA6A, SERPINA3, SERPINA9, SERPINC1, SERPINE1, SERPINE2, SERPINI1, SGK1, SHC1, SHMT1, SLC17A3, SLC19A1, SLC1A2, SLC2A10, SLC33A1, SMURF2, SORBS1, SPIDR,
SPP1, SRF, SSTR4, STIM1, SULT1E1, TBC1D9, TBXAS1, TCN2, TFPI2, TGFB1, THBD, TIMP2, TLR3, TLR4, TLR7, TLR8, TNF, TNFRSF11B, TNFRSF12A, TNFSF12, TNFSF12-TNFSF13, TNFSF14, TNFSF4, TP53, TRAF6,
TREM2, TRIB1, TRPM4, TRPM7, TTC7B, UBR3, UCP2, UGT1A1, VCAM1, VEGFA, VKORC1, VPS51, VWF, WRN, XRCC1, XYLB, ZC3H12A, ZFHX3
